Set: histone acetyltransferase complex (GO:0000123)
Species: Caenorhabditis elegans
Database: WormEnrichr library GO Cellular Component 2018
Set type: genes annotated to a Gene Ontology cellular component

Genes (11):
- cec-7 (Chromo domain-containing protein)
- dpff-1 (Zinc finger protein dpff-1)
- elpc-2 (Elongator complex protein 2)
- elpc-4 (Elongator complex protein 4)
- lsy-12 (Histone acetyltransferase lsy-12)
- mrg-1 (Mortality factor related protein 1)
- mys-1 (Histone acetyltransferase Tip60 homolog)
- mys-2 (Histone acetyltransferase)
- mys-4 (Histone acetyltransferase)
- phf-10 (PHD finger protein 10;PHD-type domain-containing protein)
- trr-1 (Transcription-associated protein 1)
